GO term: response to oxidative stress
Species: Sus scrofa
Database: Gene Ontology annotations
Description: Any process that results in a change in state or activity of a cell or an organism (in terms of movement, secretion, enzyme production, gene expression, etc.) as a result of oxidative stress, a state often resulting from exposure to high levels of reactive oxygen species, e.g. superoxide anions, hydrogen peroxide (H2O2), and hydroxyl radicals.
Identifier: GO:0006979
Parent terms: is a response to stress
Child terms with annotated genes: response to reactive oxygen species (65); response to hydroperoxide (5); cellular response to oxidative stress (113); response to photooxidative stress (1)
Aspect: biological process
Evidence codes: IBA biological aspect of ancestor; IDA direct assay; IEA electronic annotation; ISS sequence or structural similarity

Genes annotated directly (4):
- ETFDH (electron transfer flavoprotein dehydrogenase): involved in, ISS
- GPX4 (glutathione peroxidase 4): involved in, IDA PMID:2386798; IDA PMID:8135530; IEA
- HMOX1 (heme oxygenase 1): involved in, IBA; IEA; ISS
- TXNIP (thioredoxin interacting protein): involved in, IBA; IEA

Genes annotated directly: involved in, IEA (64):
CHRNA4, PSMA4, DUOX1, ERCC8, SELENOK, CHEK2, PXDN, GCLC, MSRB2, LPO, NXNL1, GPX6, TRIM32, KCMF1, PSMA1, DUOX2, PRDX6, PTGS2, CAT, C19orf12, GPX8, THG1L, GPX7, TXNRD2, SRXN1,
TPO, PSMA2, NQO1, PSMB1, CYGB, TRIM25, UBR4, UPK3BL2, PSMB7, ERCC1, PTGS1, PSMA5, TXNRD1, GPX5, LRRK2, BANF1, GCLM, PSMA6, PSIP1, MPO, MSRB3, GPX3, PNKP, ABL1, GPX1,
PINK1, FOXO4, PRDX5, GPX2, NFE2L2, PARK7, DGKK, EPX, PSMB4, PSMB2, RIPK1, USP25, PSMB3, FBN1

Genes annotated directly: involved in, IBA (7):
NCOA7, MEAK7, TLDC2, OXR1, PRDX4, HMOX2, PRDX2

Further genes annotated to more specific terms (106):
PPIF, ADAM9, PYCR1, SOD2, ABL2, HIF1A, CCS, MAPK13, MB, ARNT, FOXO1, FANCC, GPR37L1, PRKAA1, TET1, TNFAIP3, PLK3, ERMP1, APOD, GPR37, CUL3, RELA, PJVK, MGST1, HYAL2,
CHCHD2, FER, CUL1, STX2, SOD3, SNCA, FBXO31, KEAP1, LONP1, FXN, RIPK3, PNPT1, PPEF2, AQP1, EDN1, DAPK1, CRYGD, NPTXR, PPIA, FOXP3, ZNF580, PRKAA2, BRF2, ADPRS, STK26,
IL6, RLIG1, RAD52, GSR, PYCR2, TRPA1, PYROXD1, VRK2, EIF2S1, FOXO3, PDCD10, STK24, MT3, SESN2, PLA2R1, SELENOS, FABP1, COA8, NET1, STX4, SOD1, ATF4, HDAC6, MAP3K5, PTPRN,
RBX1, TRPM2, TMEM161A, OSER1, SIRT2, ERCC6L2, RNF112, ATP13A2, ATM, SETX, ROMO1, SRC, HYAL1, VKORC1L1, CYP1B1, HTRA2, XRCC1, PDK2, MSRA, SLC25A24, EDNRA, WNT16, PPARGC1A, AMBP, MMP3,
ANKZF1, ETV5, APOA4, ATF2, PEX12, SLC4A11
